Organism: Homo sapiens
Source: Harmonizome dataset DISEASES Text-mining Gene-Disease Association Evidence Scores
Set type: disease
Association: gene-disease associations from automated text-mining of biomedical literature
Measurement: association by text-mining

Genes (8):
GP5, CD6, MTA1, CDKN2A, GP6, MMP8, TP53, EGFR

Gene list: tonsil cancer
